GAD Gene-Disease Associations
Organism: Homo sapiens
Source: Harmonizome
Gene-disease associations curated from genetic association studies

hereditary hemochromatosis: HFE, NOD2, TLR4, TLR9
leukemia, acute lymphoblastic: ABCB1, CCND1, FLT3, HLA-DPB1, TYMS
cardiovascular diseases; obesity, morbid; weight loss: FAAH
  disease cluster belonging to disease group cardiovascular (Genetic Association Database)
retinal degeneration: ABCA4
atherosclerosis, coronary; longevity: APOB, APOE
  disease cluster belonging to disease group cardiovascular (Genetic Association Database)
coronary artery disease; inflammation; postoperative complications: SOD2
  disease cluster belonging to disease group cardiovascular (Genetic Association Database)
pancreatitis; hypertrypsinemia: CFTR, PRSS1
  disease cluster belonging to disease group immune (Genetic Association Database)
childhood idiopathic thrombocytopenic purpura.: TGFB1
  disease cluster belonging to disease group hematological (Genetic Association Database)
apoplexy; atherosclerosis; cerebral infarction; stroke: APOE
  disease cluster belonging to disease group cardiovascular (Genetic Association Database)
atrial fibrillation; thromboembolism; thrombophilia: F2, F5
  disease cluster belonging to disease group cardiovascular (Genetic Association Database)
premalignant oral lesions and oral squamous cell carcinoma: MUC1
  disease cluster belonging to disease group cancer (Genetic Association Database)
heart failure; hemochromatosis: HFE
  disease cluster belonging to disease group cardiovascular (Genetic Association Database)
endometriosis; leiomyoma; uterine neoplasms: AR, ESR1, PPARG
  disease cluster belonging to disease group cancer (Genetic Association Database)
diabetes mellitus, insulin-dependent; diabetes mellitus, type 1; hyperlipidemias: APOE
  disease cluster belonging to disease group immune (Genetic Association Database)
pro-thrombotic factors: GLO1
  disease cluster belonging to disease group unknown (Genetic Association Database)
leukemia, myeloid, acute; precursor cell lymphoblastic leukemia-lymphoma; recurrence: CYP2D6, GSTM1, GSTT1, NOD2, NQO1
  disease cluster belonging to disease group cancer (Genetic Association Database)
carcinoma, papillary; neoplasms, radiation-induced; thyroid neoplasm; thyroid neoplasms: FOXE1
  disease cluster belonging to disease group cancer (Genetic Association Database)
schizophrenia; suicide; violent behavior: COMT
  disease cluster belonging to disease group psych (Genetic Association Database)
autoimmune diseases; scleroderma, systemic; systemic scleroderma: TNFAIP3
  disease cluster belonging to disease group immune (Genetic Association Database)
dental plaque; gingivitis: IL1A, IL1B, IL1RN, IL6
  disease cluster belonging to disease group infection (Genetic Association Database)
adenocarcinoma; carcinoma, non-small-cell lung; carcinoma, squamous cell; colorectal neoplasms; head and neck neoplasms; lung neoplasms; neoplasm of lung ; squamous cell carcinoma: KRAS
  disease cluster belonging to disease group cancer (Genetic Association Database)
diabetes complications; hypertrophy, left ventricular; left ventricular hypertrophy; myocardial infarction: ADRB1
  disease cluster belonging to disease group unknown (Genetic Association Database)
atrial fibrillation; coronary artery disease: IL6
  disease cluster belonging to disease group cardiovascular (Genetic Association Database)
carcinoma, hepatocellular; liver neoplasms; lymphoma, non-hodgkin: CDC6
  disease cluster belonging to disease group cancer (Genetic Association Database)
migraine with and without aura: DRD1
  disease cluster belonging to disease group neurological (Genetic Association Database)
leukemia; noonan syndrome: PTPN11
  disease cluster belonging to disease group cancer (Genetic Association Database)
lipid metabolism disorders; muscular diseases: ETFA, ETFB, ETFDH, PNPLA2
  disease cluster belonging to disease group metabolic (Genetic Association Database)
helicobacter infections; peptic ulcer; stomach neoplasms: ABCB1, TGFB1
  disease cluster belonging to disease group cancer (Genetic Association Database)
congenital uropathies: ACE
  disease cluster belonging to disease group other (Genetic Association Database)
oxidized low-density lipoprotein and cardiolipin autoantibodies: PPARG
  disease cluster belonging to disease group cardiovascular (Genetic Association Database)
